Compound: rofecoxib
Species: Homo sapiens
Database: DSigDB
Evidence: approved drug, PubChem bioassay activity

Targets (5):
- UHRF1 (ubiquitin like with PHD and ring finger domains 1)
- MBD2 (methyl-CpG binding domain protein 2)
- ALDH1A1 (aldehyde dehydrogenase 1 family member A1): Potency 2.8184 uM
- PTGS2 (prostaglandin-endoperoxide synthase 2): IC50 0.015 uM; IC50 0.025 uM; IC50 0.032 uM; IC50 0.0745 uM
- PTGS1 (prostaglandin-endoperoxide synthase 1): IC50 1.9 uM; IC50 15.5 uM; IC50 26.0 uM; IC50 31.868 uM
